Set: HG-14-8-02
Species: Homo sapiens
Database: KEA3, KinomeScan library
Content: kinases bound by a drug in KINOMEscan assays

Kinases bound (93):
- AAK1 (AP2 associated kinase 1)
- ABL1 (ABL proto-oncogene 1, non-receptor tyrosine kinase)
- ALK (ALK receptor tyrosine kinase)
- AXL (AXL receptor tyrosine kinase)
- BLK (BLK proto-oncogene, Src family tyrosine kinase)
- BMX (BMX non-receptor tyrosine kinase)
- BTK (Bruton tyrosine kinase)
- CAMK1D (calcium/calmodulin dependent protein kinase ID)
- CAMK2A (calcium/calmodulin dependent protein kinase II alpha)
- CAMK2B (calcium/calmodulin dependent protein kinase II beta)
- CAMKK2 (calcium/calmodulin dependent protein kinase kinase 2)
- CHEK2 (checkpoint kinase 2)
- CIT (citron rho-interacting serine/threonine kinase)
- CLK1 (CDC like kinase 1)
- CLK4 (CDC like kinase 4)
- CSF1R (colony stimulating factor 1 receptor)
- CSNK2A1 (casein kinase 2 alpha 1)
- CSNK2A2 (casein kinase 2 alpha 2)
- DAPK1 (death associated protein kinase 1)
- DAPK2 (death associated protein kinase 2)
- DAPK3 (death associated protein kinase 3)
- DYRK1B (dual specificity tyrosine phosphorylation regulated kinase 1B)
- DYRK2 (dual specificity tyrosine phosphorylation regulated kinase 2)
- EGFR (epidermal growth factor receptor)
- EPHB6 (EPH receptor B6)
- ERBB2 (erb-b2 receptor tyrosine kinase 2)
- ERBB4 (erb-b2 receptor tyrosine kinase 4)
- FER (FER tyrosine kinase)
- FLT3 (fms related receptor tyrosine kinase 3)
- GAK (cyclin G associated kinase)
- HIPK1 (homeodomain interacting protein kinase 1)
- HIPK2 (homeodomain interacting protein kinase 2)
- HIPK3 (homeodomain interacting protein kinase 3)
- HIPK4 (homeodomain interacting protein kinase 4)
- HUNK (hormonally up-regulated Neu-associated kinase)
- IGF1R (insulin like growth factor 1 receptor)
- INSR (insulin receptor)
- INSRR (insulin receptor related receptor)
- JAK3 (Janus kinase 3)
- KCC2D
- KIT (KIT proto-oncogene, receptor tyrosine kinase)
- KPCD1
- KPCD2
- LRRK2 (leucine rich repeat kinase 2)
- LTK (leukocyte receptor tyrosine kinase)
- M4K1
- M4K3
- MAP3K14 (mitogen-activated protein kinase kinase kinase 14)
- MAP3K19 (mitogen-activated protein kinase kinase kinase 19)
- MAP3K9 (mitogen-activated protein kinase kinase kinase 9)
- MAP4K4 (mitogen-activated protein kinase kinase kinase kinase 4)
- MAPK8 (mitogen-activated protein kinase 8)
- MINK1 (misshapen like kinase 1)
- MKNK1 (MAPK interacting serine/threonine kinase 1)
- MKNK2 (MAPK interacting serine/threonine kinase 2)
- MP2K5
- MYLK (myosin light chain kinase)
- MYLK2 (myosin light chain kinase 2)
- MYLK4 (myosin light chain kinase family member 4)
- MYO3A (myosin IIIA)
- MYO3B (myosin IIIB)
- NIM1K (NIM1 serine/threonine protein kinase)
- NUAK1 (NUAK family kinase 1)
- PAK3 (p21 (RAC1) activated kinase 3)
- PGFRB
- PHKG1 (phosphorylase kinase catalytic subunit gamma 1)
- PHKG2 (phosphorylase kinase catalytic subunit gamma 2)
- PI42C
- PIK3CD (phosphatidylinositol-4,5-bisphosphate 3-kinase catalytic subunit delta)
- PIP5K1A (phosphatidylinositol-4-phosphate 5-kinase type 1 alpha)
- PLK1 (polo like kinase 1)
- PLK4 (polo like kinase 4)
- PTK2 (protein tyrosine kinase 2)
- PTK2B (protein tyrosine kinase 2 beta)
- PTK6 (protein tyrosine kinase 6)
- RIOK1 (RIO kinase 1)
- RIOK2 (RIO kinase 2)
- RIOK3 (RIO kinase 3)
- RIPK2 (receptor interacting serine/threonine kinase 2)
- ROS1 (ROS proto-oncogene 1, receptor tyrosine kinase)
- RPS6KA4 (ribosomal protein S6 kinase A4)
- SGK1 (serum/glucocorticoid regulated kinase 1)
- SLK (STE20 like kinase)
- SRMS (src-related kinase lacking C-terminal regulatory tyrosine and N-terminal myristylation sites)
- STK10 (serine/threonine kinase 10)
- STK33 (serine/threonine kinase 33)
- TEC (tec protein tyrosine kinase)
- TNIK (TRAF2 and NCK interacting kinase)
- TNK1 (tyrosine kinase non receptor 1)
- TNK2 (tyrosine kinase non receptor 2)
- TSSK1B (testis specific serine kinase 1B)
- TXK (TXK tyrosine kinase)
- ZAP70 (zeta chain of T cell receptor associated protein kinase 70)
